microRNA set: acetate CoA-transferase activity (GO:0008775)
Species: Homo sapiens
Database: miEAA, GO Annotations indirect mature

microRNAs (5):
hsa-miR-10a-5p, hsa-miR-32-5p, hsa-miR-877-3p, hsa-miR-92a-3p, hsa-miR-92b-3p
